Gene set: SIX1 human tf ARCHS4 coexpression
Species: Homo sapiens
Database: Enrichr library ARCHS4 TFs Coexp
Set type: genes whose expression correlates most with the named gene across public RNA-seq samples
Resource: http://amp.pharm.mssm.edu/archs4

Genes (299):
ABRA, AC009336.19, AC013461.1, ACHE, ACTA1, ACTN2, ACTN3, ADAMTSL1, ADPRHL1, ADSS1, AGL, AK1, ALPK3, AMOTL1, AMPD1, ANKRD2, ANKRD23, APOBEC2, ART1, ART3, ASB10, ASB11, ASB12, ASB15, ASB2,
ASB5, ATP1B4, ATP2A1, ATP2A2, BIN1, BTBD1, C10orf71, CA3, CACNA1S, CACNB1, CACNG1, CACNG6, CALML6, CAND2, CAP2, CAPN3, CASQ1, CAV1, CAV3, CDC50B, CFL2, CH17-472G23.4, CHRNA10, CHRND, CIMIP2B,
CKM, CKMT2, CLCN1, CLIC5, CMYA5, COL5A2, COQ8A, CORO6, COX6A2, COX7A1, CSRP3, CYB5R1, DCAF6, DDIT4L, DDR2, DES, DHRS7C, DKK2, DMPK, DNASE1L1, DUSP13B, DUSP26, DUSP29, DVL1, DYRK1B,
EDNRA, EGFLAM, EMILIN3, ENO3, EYA4, FABP3, FBP2, FBXO32, FBXO40, FEM1A, FHL1, FHL3, FITM1, FLNC, FXYD1, FYCO1, FZD1, GAMT, GPD1, GPD1L, GYS1, HHATL, HJV, HOXA10, HOXA4,
HOXC10, HOXC11, HOXC9, HOXD1, HOXD10, HOXD11, HOXD13, HOXD4, HRC, HSPB2, HSPB2-C11orf52, HSPB3, HSPB6, HSPB7, HSPB8, IDI2, IP6K3, ITGA7, JPH1, JPH2, KBTBD12, KBTBD13, KCNJ12, KCNS3, KIF1C,
KLHL30, KLHL31, KLHL34, KLHL38, KLHL40, KLHL41, LAMB2, LBX1, LDB3, LDHD, LMCD1, LMOD2, LRRC14B, LRRC2, LRRC20, LRRC30, LRRC38, LRRC39, MACROD1, MAMSTR, MAP4, MAPK12, MAST2, MB, MFN2,
MSS51, MUSTN1, MYADML2, MYBPC1, MYBPC2, MYF6, MYH1, MYH2, MYH7, MYL1, MYL11, MYL2, MYL3, MYLK2, MYO18B, MYOD1, MYOM1, MYOM2, MYOM3, MYOT, MYOZ1, MYOZ2, MYOZ3, MYPN, NEB,
NEXN, NFE2L1, NIPSNAP2, NMRK2, NR2F1, NRAP, NT5C1A, OBSCN, OGDH, PACSIN3, PADI2, PDE4DIP, PDK2, PDLIM3, PEBP4, PERM1, PFKFB1, PFKM, PGAM2, PGM1, PHKA1, PHKG1, PKDCC, PLPP7, PNMA5,
POPDC3, PPDPFL, PPP1R1A, PPP1R3A, PPP1R3C, PRKAA2, PRKACA, PRKAG3, PRKG1, PROB1, PTP4A3, PYGM, RAD23A, RAPSN, RBM24, RHOBTB1, RP11-451G4.2, RP11-766F14.2, RPL3L, RPL7P3, RRAD, RTN2, RYR1, S100A1, SAMD4A,
SCN4A, SEMA6C, SETD7, SGCA, SGCD, SGCG, SH3BGR, SHISA4, SIX2, SIX4, SLC20A2, SLC25A4, SLC41A1, SLN, SMCO1, SMPX, SMTNL1, SMTNL2, SMYD1, SNTA1, SOSTDC1, SPEG, SRL, SRPK3, SSPN,
STAC3, STBD1, STK25, STYXL2, SVIL, SYNM, SYNPO, SYNPO2, SYNPO2L, SYPL2, TACC2, TBX15, TBX2, TCAP, TCEA3, TEAD1, TEAD4, TGFB2, TMEM38A, TMEM52, TMOD4, TNNC1, TNNC2, TNNI1, TNNI2,
TNNT1, TNNT3, TPM2, TRDN, TRIM54, TRIM63, TRIM7, TRIP10, TTN, TXLNB, UCP3, UNC45B, USP13, VGLL2, WI2-1896O14.1, WIF1, WNT9A, XIRP1, XIRP2, YBX3, YIPF7, ZBTB47, ZNF106, ZNF703
